# perforant pathway to dendrate granule cell synapse

Organism: Canis lupus familiaris
Source: Gene Ontology annotations
Aspect: cellular component
Evidence codes: IEA electronic annotation

A neuron to neuron synapse of a pyramidal neuron in the entorhinal cortex onto a granule cell in the dentate gyrus of the hippocampus.

Genes annotated directly (1):
- ZDHHC17 (zinc finger DHHC-type palmitoyltransferase 17): is active in, IEA

Identifier: GO:0140240
Synonyms: perforant pathway to DG granule cell synapse
Parent terms: is a synapse
